Transcription factor: ZFP69B (ZFP69 zinc finger protein B)
Species: Homo sapiens
Database: ChEA3 tissue library, lymphatic
Content: genes co-expressed with the factor in samples of this tissue

Co-expressed genes (300):
ALOX12P1, NSRP1P1, OCLM, HNRNPA1P68, LHX4, RHOT1, DEPDC4, IGSF9B, LCTL, HTR3B, PNO1, RP11-573M3.3, RP4-673D20.5, IGKV1D-16, AP000662.9, NDUFA8P1, MYL12BP2, CYCSP32, KLF3P1, AC016894.1, SDHDP2, RP11-142L1.3, MKI67P1, RP11-378G13.2, AANAT,
RPL26P35, RP11-109M19.4, TBX4, RP11-883G10.1, AC062016.2, MTNR1B, RP11-417N10.5, AP001258.5, ARFGEF2, NONOP2, IFNA5, RP11-807E13.2, KRT8P34, RP5-1073F15.1, MIPEPP1, RP11-544M22.3, PXT1, TUBB4BP2, CTB-10G5.1, EIF2S2P5, KCNA6, RP11-491H9.4, RP11-212D19.5, PPM1D, TRAJ30,
TRAJ17, RP11-428L21.2, RPL7P25, BNIP3P27, CLN6, RBBP8P1, AC006195.2, ARHGAP19-SLIT1, AC010522.1, HMGN1P36, UBE2CP2, ZNF519P4, POU5F1P6, RP1-223H12.5, CTBP2P4, CHST10, CTD-2623N2.3, RPS4XP14, RPL34P6, AL590762.11, FAM197Y6, LTV1P1, NECAP1, RP11-684B2.3, RP3-342P20.2,
FGF8, FAM228A, RP11-383F6.1, RP4-631H13.6, AC013267.1, UPF3AP3, GRM6, RP11-829H16.5, AL355480.2, RPL23AP35, RP11-588L15.1, RPS20P15, CYCSP55, PSMD10P1, RP11-96O20.4, RP11-114G11.3, GS1-124K5.10, CTBP2P6, RPS3P2, RP11-77K12.7, RP11-1109M24.14, CEP192, ART1, RP11-314N13.10, RP11-46H11.2,
TRAJ4, PIWIL2, RP11-708L7.9, OR52U1P, GAPDHP62, MTND3P1, FAM221B, RP3-391O22.3, MYL7, RP11-300D11.3, RP11-792A8.3, RP11-393I2.2, AL132640.1, EBAG9P1, CTD-3116E22.6, NUBP1, PRMT8, RP11-545M17.2, CTC-308K20.4, RPS17P5, TRAJ8, RPL12P18, BCLAF1P2, ENPP7P8, MTND4P23,
SNRPGP4, RPL35P2, BLTP3B, SUN3, RP11-29H23.5, RP11-718B12.5, RP11-383J24.2, GRIN3A, NDUFB8P2, NOXO1, OR10AE1P, STX8P1, NUCLEOLINP1, TMED11P, RP11-423E7.1, CTHRC1P1, PTH2R, GDPD4, CH17-60O17.11, IGHVII-44-2D, AC011742.3, AC079248.1, PLSCR2, CTC-512J12.7, CYP2B7P,
RP5-837O21.2, PABPC1P3, MGAT4EP, RP11-420K14.3, OR8S1, RP11-478C6.4, CTD-2349B8.1, GIT1, CADM4, RP11-692M12.5, PAPPA, RP11-15P13.1, DNAI3, CLEC9A, MAPK6P3, ZNF284, RAB7B, BCL2L12, RP1-37M3.8, SMTNL1, GPR25, PGAP1, HNRNPA1P3, ZNF180, FTLP10,
ZBTB21, FRMD7, TRAJ10, CDH10, VRTN, RP11-30L15.4, RP11-182I10.1, DNAI4, IGKV3D-20, NDUFB5P1, RP11-428G5.7, ZFHX2, RP11-668G10.2, CCDC62, PPP1R13B, ZG16, SKIC2, RP11-406H23.5, RP1-27O5.3, RPS15AP10, WTAPP1, PCDHB9, AC008522.1, FAM197Y2, TFF2,
AMT, RP11-267N12.2, CRYGS, RP11-322D14.1, IGKV1D-27, CTB-20D2.1, CHRNB3, ASLP1, AMBN, OR7E128P, MS4A5, RBMY2FP, SAXO4, SETP6, CLDN20, RP4-604A21.1, AC107081.1, AGGF1P8, FOXI3, BTRC, RP11-401N16.2, HSF5, PIGW, PAIP1P1, AL353662.1,
LLNLF-187D8.1, FITM1, AC008746.5, SLC18A1, PABPC1L2A, ZNF92, KIF5C, OFCC1, AL590235.1, PNLIPP1, OR51E2, OR7A17, COX7CP1, RPL7AP10, TPM4P1, OGDH, GH1, AC138645.1, MTCO2P2, SLC25A14, RP3-468K18.6, KCTD18, DCT, HMGN1P3, SRSF12,
RP11-712B9.6, PCDHGB6, CNBD2, FNDC3CP, CNTN6, ZNF365, RP11-166O4.4, RP11-1016B18.1, AC073657.1, C10orf95, FZD10, AK3P3, PPP2R2C, RP11-490K7.4, CARINH, AL645728.1, CDC42P4, TRAJ3, PABPC1P1, P2RX3, RPL7P41, DUSP28, AL596220.1, HMX3, DPPA3,
CTD-2262B20.1, CELF5, CT55, AF165138.7, AL022397.1, FOXF1, RP11-253I19.4, MTOR, MEGF11, PSG3, MREG, RP11-368M16.3, RP11-438J1.1, RP11-92K2.2, GJB2, C11orf87, SLC22A9, HMGB1P14, RP11-807C20.2, RP3-437C15.1, FAM197Y8, RLIMP1, HNRNPA3P15, RP1-272E8.1, AP1S3
